menstrual
Homo sapiens, Harmonizome dataset GeneRIF Biological Term Annotations

Set type: biological term
Association: gene-biological term associations from literature-supported statements describing functions of genes
Measurement: association by literature curation

Genes (153):
ABCB1, ACP5, ADA, ADAM17, ADAR, ADIPOQ, ADM, AGR2, AIMP1, AKR1B1, AKT1, AMH, AOC1, ATP1A2, ATP2B1, BCL2, BDNF, BGLAP, BSG, C3, CAPN5, CCK, CCL2, CCL3, CCL5,
CEBPB, CGA, CNR1, CNR2, CRP, CX3CL1, CX3CR1, CXCL12, CXCR4, CYP17A1, CYP19A1, CYP3A7, DCN, DDX3X, DEFB4A, DFFA, DNMT1, DNMT3A, DNMT3B, EGLN2, EPO, EPOR, ESR1, ESR2, ESRRB,
F2RL1, F7, FAAH, FAS, FGF1, FGFR2, FKBP5, FLT1, FOXO1, FSHB, FSHR, GCG, HIF1A, HLA-G, HOXA10, HOXA11, HPSE, HSD11B1, HSD17B1, IGF1, IL1B, IL1R1, IL1RAP, IL1RN, IL23A,
IL6, INHA, INHBB, INS, JUN, KIR2DL4, KISS1, LEFTY1, LEP, LEPR, LGALS7, LHCGR, LPAR3, MIF, MIR181A1, MIR98, MMP1, MMP2, MMP26, MMP7, MMP9, MSH2, MUC1, MUC16, MUC4,
NAPEPLD, NCAM1, NEU1, NODAL, NPM1, NPY, NRP1, NUDT9, P4HTM, PAEP, PEPD, PGR, PGRMC1, PI3, PIK3CG, POSTN, POU5F1, PRL, PTGS2, PTK2, RAI1, RXFP1, S100A4, S100P, SDC1,
SDC4, SELL, SERPINE1, SERPINF1, SKP2, SLC24A3, SLC8A1, SLPI, STMN1, TG, TGFB2, TGFB3, TIMP1, TIMP3, TLR2, TLR3, TLR4, TLR9, TNF, TNFRSF6B, TNFSF13B, TPH2, TPO, TRPV6, TSHR,
VCAM1, VEGFA, VHL
